Neural stem cell, Brain, Glioma
Homo sapiens, CellMarker 2.0

Cell Ontology: CL:0000047
Papers: Single-cell Transcriptomics Resolves Intermediate Glial Progenitors and Uncovers a Pivotal Determinant of Cell Fate and Gliomagenesis. Cell stem cell 2019 (PMID 30982771)
Tissue: Brain
Condition: Glioma

Marker genes (1):
- ZFP36L1 (ZFP36 like 1 zinc finger CCCH-type): experiment (PMID 30982771)
